microRNA set: GO0051018 protein kinase a binding
Species: Mus musculus
Database: miEAA, miRWalk GO mature

microRNAs (12):
- mmu-miR-136-5p
- mmu-miR-149-5p
- mmu-miR-17-5p
- mmu-miR-19b-3p
- mmu-miR-30e-5p
- mmu-miR-340-5p
- mmu-miR-34b-5p
- mmu-miR-362-5p
- mmu-miR-758-3p
- mmu-miR-7b-5p
- mmu-miR-9-5p
- mmu-miR-96-5p
